Organism: Homo sapiens
Source: Rat Genome Database disease ontology annotations
Evidence codes: HEP high-throughput expression pattern; ISO sequence orthology

Genes annotated directly (10):
- PLAU (plasminogen activator, urokinase): ISO PMID:18022622
- IL6 (interleukin 6): HEP PMID:26542223
- IL33 (interleukin 33): ISO PMID:22331917
- IL17F (interleukin 17F): HEP PMID:26542223
- IL3 (interleukin 3): ISO PMID:20500666
- TNF (tumor necrosis factor): HEP PMID:26542223
- AICDA (activation induced cytidine deaminase): ISO PMID:23630966
- IL22 (interleukin 22): HEP PMID:26542223
- IL17A (interleukin 17A): HEP PMID:26542223
- IL2 (interleukin 2): HEP PMID:26542223

Further genes annotated to more specific terms (8):
TFF2, MBP, MOBP, IL18, MAG, IL5, FOXP1, IL33R

Disease: Strongylida Infections
Infections with nematodes of the order STRONGYLIDA.
Identifier: DOID:9003369
Synonyms: Stephanurus dentatus Infection; Stephanurus dentatus Infections; Strongylida Infection; Syngamiases; Syngamiasis
Parent terms: is a Secernentea Infections
Child terms with annotated genes: angiostrongyliasis (6); strongyloidiasis (2); trichostrongyloidiasis (1); Hookworm Infections (3)
